familial episodic pain syndrome 2
Saccharomyces cerevisiae S288C, Alliance of Genome Resources disease annotations

A familial episodic pain syndrome characterized by adult-onset of paroxysmal pain mainly affecting the distal lower extremities that has material basis in heterozygous mutation in the SCN10A gene on chromosome 3p22.

Identifier: DOID:0111730
Synonyms: FEPS2
Parent terms: is a autosomal dominant disease; is a familial episodic pain syndrome
Evidence codes: IEA electronic annotation

Associated genes (1):
- CCH1 (calcium channel protein CCH1): implicated via orthology, IEA based on SCN10A (Hsa)
